Oocyte meiosis
Gallus gallus, miEAA, KEGG mature

microRNAs (2):
- gga-miR-103-3p
- gga-miR-130a-3p
